Organism: Homo sapiens
Source: Gene Ontology annotations
Aspect: molecular function
Evidence codes: IBA biological aspect of ancestor; IDA direct assay; IEA electronic annotation; TAS traceable author statement

Genes annotated directly (1):
- APRT: enables, IDA PMID:15196008; TAS PMID:3531209; IEA; IBA

GO term: adenine phosphoribosyltransferase activity
Catalysis of the reaction: AMP + diphosphate = adenine + 5-phospho-alpha-D-ribose 1-diphosphate.
Identifier: GO:0003999
Parent terms: is a purine phosphoribosyltransferase activity
